ATF3 23680149 CHIPSEQ GBM1GSC HUMAN
Homo sapiens, ChEA3, literature ChIP-seq library

Content: genes bound by the factor in one published ChIP-seq study

Putative targets (1975):
AARS1 ABCA15P ABCB5 ABCC1 ABCC3 ABCF1 ABCG1 ABHD2 ABL1 ABL2 ABLIM1 ABT1 ACADM ACCS ACIN1 ACKR4 ACOT2 ACOT7 ACOX1 ACOX3 ACSL1 ACTBL2 ACTN1 ACTN4 ACTRT3
ADAMTS1 ADAMTS15 ADAMTS4 ADAR ADARB1 ADCY3 ADCY9 ADGRF2P ADGRG1 ADGRG6 ADIPOQ ADM ADORA2B ADRA1B ADRA1D AFTPH AGBL5 AGO2 AGPAT4 AHCY AHI1 AJUBA AK3 AKIRIN2 ALDH3B1
ALDH6A1 ALG13 ALG1L1P ALG2 ALKBH3 ALOXE3 AMIGO2 AMOTL1 AMOTL2 AMPD2 AMPD3 AMZ2P1 ANAPC13 ANG ANGPTL2 ANKFY1 ANKK1 ANKRD1 ANKRD10 ANKRD11 ANKRD2 ANKRD40 ANKRD53 ANXA1 ANXA2
ANXA3 ANXA5 AOC2 AP2B1 AP2M1 AP3D1 AP3M2 AP4M1 AP4S1 APBB3 APC APEX1 APLF APOL2 APOLD1 APTX AQP7P1 AQP7P2 AQP7P3 AREG ARF4 ARHGAP17 ARHGAP23 ARL1 ARL13A
ARL14 ARL4A ARL5C ARL6IP5 ARL6IP6 ARMCX1 ARNT ARRDC3 ARSL ASAP2 ASB11 ASB2 ASB5 ASIP ASNS ASXL1 ATF3 ATG13 ATG3 ATOSB ATOX1 ATP1A1 ATP1B1 ATP1B4 ATP2B4
ATP5MC1 ATP6V0A1 ATP6V0D2 ATP6V1B2 ATP6V1G2 AURKA AVPI1 AXL B3GALNT1 B3GALNT2 B3GNT2 B3GNT5 B4GALT1 BAG1 BAG3 BAZ1A BBC3 BBIP1 BBS5 BCAN BCAS2 BCL10 BCL2L1 BCL2L13 BCL6
BCL9 BEST3 BEX1 BFSP1 BHLHE40 BIRC2 BLK BLOC1S1 BLZF1 BPESC1 BRCA1 BRD2 BRD4 BRMS1 BSDC1 BTBD19 BTD BTF3L4 BTG1 BUD31 BYSL C2 C3AR1 CA6 CACYBP
CALM1 CALM2 CAND1 CAPN2 CAPZA2 CAPZB CARD10 CARD16 CARHSP1 CARS1 CASC3 CASP3 CASP9 CAST CASZ1 CATSPERD CAV1 CAV2 CAVIN4 CBLC CBX5 CCDC107 CCDC121 CCDC159 CCDC47
CCDC59 CCDC80 CCDC9 CCDC90B CCK CCL2 CCL26 CCL3 CCN1 CCN5 CCNB1IP1 CCNG2 CCNI CCNP CCR10 CCSER2 CCT5 CD109 CD151 CD247 CD2BP2 CD34 CD55 CD59 CD63
CDC25A CDC25B CDC42EP1 CDC42EP3 CDC42SE1 CDC5L CDC6 CDCA4 CDH17 CDK11A CDK11B CDK16 CDK4 CDK5RAP3 CDKN1A CDKN1B CDKN2A CDKN2AIP CDKN2C CDV3 CEBPB CEBPE CEBPG CEMIP2 CENPVL1
CEP120 CEP63 CEP95 CFAP144 CFAP58 CFL2 CFLAR CGN CH25H CHAC1 CHCHD2 CHCHD7 CHD2 CHD8 CHP1 CHRNA4 CHRNA9 CHST3 CHST7 CIBAR1 CIP2A CITED2 CKAP4 CKLF CKMT2
CKS1B CKS2 CLCF1 CLCN6 CLDN12 CLDN16 CLDN4 CLDN6 CLDND1 CLIC1 CLIC4 CLIP2 CLIP4 CLMP CLU CMC4 CMPK1 CMTM1 CMTM7 CNKSR3 CNOT1 CNOT12 CNOT2 COL18A1-AS1 COL4A2
COL6A2 COL7A1 COLGALT2 COMMD9 COMT COPB2 COPS5 COPZ2 COQ10B COQ5 CORO2B COX18 COX6C COX7A2 COXFA4L2 CPA2 CPA4 CPA5 CPS1 CREB3 CREBZF CREM CRHBP CRLF2 CS
CSF1R CSF3R CSNK1D CSRNP1 CSRP1 CSTA CSTF1 CTH CTNNBIP1 CTNND1 CTTNBP2NL CTXN3 CUEDC1 CUL4A CUTA CYB5R2 CYB5R3 CYCS CYTOR DAAM1 DAD1 DAGLB DAPK2 DAPK3 DAXX
DCAF4 DCBLD2 DCLRE1B DCTPP1 DCUN1D2 DCUN1D3 DDAH2 DDB2 DDR1 DDX27 DDX42 DDX47 DDX5 DEAF1 DENND2A DENND3 DENND4A DFFA DHCR24 DHFR2 DHRS12 DHRS3 DHRS9 DIO1 DIP2A
DIRAS3 DKK1 DKK3 DLEU1 DLG5 DLGAP1-AS1 DLX4 DMAC2 DMTF1 DNAAF19 DNAH2 DNAI1 DNAJB1 DNAJB11 DNAJB14 DNAJB2 DNAJB5 DNAJC16 DNAJC19 DNTTIP1 DOLK DPM3 DPP9 DPT DPYSL2
DRC10 DSN1 DST DTNA DTWD1 DUSP1 DUSP10 DUSP14 DUSP4 DUSP5 DUSP5P1 DUSP6 DUSP7 DXO DYNC1H1 DYNLT3 DYNLT4 DYRK3 E2F1 ECE1 ECSIT EDEM2 EDN1 EDNRA EEF1A1
EEIG1 EEPD1 EFHC1 EFNA1 EFNB2 EFTUD2 EGOT EGR1 EHD4 EID1 EIF1 EIF1B EIF2D EIF2S2 EIF2S3 EIF3F EIF3I EIF4A2 EIF4E EIF4EBP1 EIF4EBP3 EIF4G1 ELK3 ELL ELOVL6
EMBP1 EML2 EML5 EMP1 EMP3 ENAH ENC1 ENDOD1 ENO1 ENSA ENTPD6 ENTPD7 EPB41L4A-AS1 EPDR1 EPHA2 EPM2AIP1 EPS15 EPS15L1 ERGIC1 ERGIC2 ERRFI1 ESM1 ESR2 ESRG ESRRA
ESYT1 ETF1 ETFDH ETS1 ETS2 EVC2 EVI2B EXOSC3 EXOSC4 EXOSC9 EXTL3 F2RL2 F3 FABP5 FADD FAM106C FAM110A FAM120C FAM131A FAM138A FAM138C FAM138D FAM138E FAM138F FAM13A
FAM193B FAM20B FAM225B FAM27B FAM27C FAM43A FAM53C FAM81B FAM86B2 FAM86DP FBLIM1 FBXO31 FBXO32 FBXO38 FBXO48 FCGR1BP FCRLA FGB FGFBP3 FHL1 FHL2 FIBIN FIGNL1 FKBP9P1 FLNB
FLOT1 FLRT3 FN1 FOLR3 FOSL1 FOSL2 FSCN1 FTCD FTSJ1 FUBP1 FUNDC2 G2E3 GAB3 GABARAP GABARAPL1 GABPB2 GABRR2 GADD45A GADD45B GADD45G GAL3ST4 GALNT2 GAR1 GARIN2 GARS1
GAS5 GAST GBA1 GBA1LP GBA2 GBP1 GBP2 GBP5 GCHFR GCK GCOM1 GDA GEM GEMIN8 GEMIN8P4 GET1 GFPT2 GGA3 GGNBP1 GHITM GIMAP5 GIP GJC1 GLA GLIDR
GLIPR1 GLIPR1L2 GLIPR2 GLIS1 GLO1 GLRX GLRX5 GLUD1 GMCL2 GNG5 GNG7 GNRHR GOLGA2 GON4L GOSR2 GOT1 GPANK1 GPATCH1 GPER1 GPN1 GPR150 GPR84 GPRC5A GPT2 GPX1
GPX3 GPX4 GPX8 GRK5 GRPEL2 GSDMA GSG1 GSN GSTA4 GSTM5 GSTO2 GTF2H1 GTF2H2C GTF2H2C_2 GTF2H4 GTF2IRD1 GTF2IRD2 GTF2IRD2B GTF2IRD2P1 GTPBP1 GTPBP2 GTSF1L GXYLT2 GZF1 H1-1
H1-2 H1-4 H2AC11 H2AC15 H2AC17 H2AC18 H2AC19 H2AC20 H2AC21 H2AC6 H2AC8 H2AZ1 H2AZ2 H2BC11 H2BC13 H2BC15 H2BC17 H2BC21 H2BC3 H2BC4 H2BC5 H2BC7 H2BC8 H2BP1 H3-3B
H3C12 H3C13 H3C14 H3C15 H3C2 H4C1 H4C11 H4C14 H4C15 H4C2 H4C3 H4C4 H4C5 HAS2-AS1 HAT1 HAX1 HBP1 HCFC1R1 HCG11 HCG27 HDAC1 HDAC5 HEATR6 HECTD2 HEG1
HEPHL1 HERC5 HERPUD1 HES1 HES7 HEXIM1 HEXIM2 HIGD2A HINT2 HIPK1 HIRIP3 HK1 HKDC1 HLA-DOB HM13 HMBOX1 HMGA1 HMGB2 HMGCS1 HMGN4 HNF4A HNMT HNRNPA1 HNRNPA1L2 HNRNPH1
HNRNPH2 HNRNPH3 HOPX HOXB9 HPD HPS5 HRCT1 HRH1 HSD17B7 HSD17B7P2 HSD17B8 HSP90AB1 HSPA14 HSPA5 HSPA6 HSPA9 HSPB1 HSPB3 HSPB8 HSPBAP1 HSPG2 HTATIP2 HTR1D HTR4 HYAL3
IARS1 ID1 ID3 IDO1 IDS IFFO2 IFI16 IFIT2 IFIT3 IFNA2 IFNB1 IFRD1 IFT20 IGBP1 IGFBP3 IGFBP6 IGSF10 IGSF9 IKBKG IL13RA2 IL2 IL24 IL31RA IL34 IL4
IL6 IL6R IL6ST IL7R ILF2 ILK ING3 ING4 INGX INHBA INPP5B INPP5E INTS9 IQGAP1 IQSEC1 IQSEC2 IRAK2 IRF2 IRF2BP2 IRGM IRS2 ISCA1 ISG20 ISL2 ITGA2
ITGA3 ITGA5 ITGA6 ITGA7 ITGB3 ITPKA ITPKB ITPRIP JAG1 JKAMP JMJD1C JMJD6 JPH2 JUN KBTBD6 KBTBD7 KCNJ16 KCNJ2 KCNK15 KCNN4 KDM3A KDM4B KDM6B KIAA0040 KIAA1586
KIF1B KIF23 KLF10 KLF3 KLF3-AS1 KLF5 KLF6 KLHDC8A KLHL12 KLHL21 KLHL4 KLHL40 KLHL41 KLHL9 KLRC2 KLRC3 KLRD1 KLRK1 KMT2E-AS1 KNL1 KNTC1 KPNA4 KPNA7 KRT16 KRT17
KRT8 KRT80 KRTAP21-3 KSR1 KYNU LAMA5 LAMP2 LAPTM4A LARP6 LARP7 LARS1 LASP1 LAYN LCMT1 LDHA LDLR LEFTY2 LEMD2 LEPROT LETM2 LFNG LGALS4 LGALS8 LGI1 LGSN
LIAS LIMK1 LIMS3 LIN52 LINC00052 LINC00111 LINC00114 LINC00161 LINC00184 LINC00239 LINC00339 LINC01816 LIPH LLPH LMCD1 LMNA LMNTD1 LNX1 LOH12CR2 LPAR6 LPIN1 LPXN LRATD2 LRRC2 LRRC25
LRRC8A LRRC8C-DT LRRCC1 LRRTM2 LRSAM1 LSG1 LSS LTA4H LUZP6 LY6K LY96 LYPD1 LYRM1 LYRM7 LYSMD1 LYSMD3 LZTFL1 MACC1 MAD2L1BP MAFF MAFK MAK MALAT1 MAMDC4 MAN1B1
MANBAL MAP1LC3B MAP2K3 MAP3K14 MAP4 MAP7D3 MAPK1IP1L MARF1 MARS1 MATCAP2 MATR3 MAVS MBLAC1 MBNL1-AS1 MBNL2 MBOAT4 MBP MCFD2 MCL1 MCM7 MCTS1 MDC1 MDGA1 MDM4 MED15
MED16 MED18 MED20 MED28 MED29 MELTF METTL17 MFAP5 MFHAS1 MFN2 MGAT1 MGAT5B MICA MIDN MINAR1 MINDY1 MIR125B2 MIR128-1 MIR155 MIR21 MIR298 MIR320B2 MIR4453HG MIR484 MIR548I1
MIR554 MIR583 MIR663A MIR663B MIR9-2HG MIR942 MLH1 MLH3 MLLT11 MMP1 MMP10 MMP12 MMP28 MOCS3 MON1A MORF4L2 MRFAP1 MRPL55 MRPS15 MRPS18A MRPS18B MRPS18C MRPS23 MRPS24 MRPS7
MRTFA MSH5 MSMO1 MT2A MTCP1 MTERF1 MTMR11 MTMR2 MTMR4 MTMR9LP MTPN MTR MTRF1L MTRNR2L3 MTRR MTX3 MUC1 MX1 MXD1 MXRA7 MYBL1 MYC MYEOV MYH9 MYL2
MYL6 MYL6B MYLK MYLK2 MYNN MYO18A MYO7A MYOF NAA16 NAA38 NAA50 NABP1 NARS1 NAT10 NBPF15 NBR1 NBR2 NCBP1 NCDN NCEH1 NCOR1 NCOR2 NDE1 NDST1 NDUFA5
NDUFC1 NDUFS5 NDUFS7 NDUFS8 NEAT1 NECAP1 NEDD4L NEDD9 NEIL3 NEK6 NEK8 NEU1 NEURL2 NF2 NFE2L1 NFE2L2 NFIL3 NFKBIL1 NFKBIZ NFRKB NFX1 NGLY1 NIBAN2 NID1 NINJ1
NIPAL3 NIPAL4 NIT1 NME1 NME1-NME2 NMNAT3 NNMT NOCT NOL6 NOLC1 NOS1AP NPB NPIPB3 NPR2 NPTX2 NR1D1 NR1D2 NR2F1 NR4A3 NRP2 NSA2 NSD3 NSFL1C NSRP1 NSUN5P1
NT5E NTMT2 NUAK1 NUAK2 NUDT16 NUF2 NUMA1 NUP107 NUP98 NXPE1 NXT1 OASL OCIAD2 OCLN ODAD4 OGT OLMALINC OPN3 OR13C2 OR9A2 ORC1 ORC2 ORMDL3 OSGEP OSGIN2
OSM OSTCP1 OTUD6B OTUD7B OXSM OXSR1 P2RX7 P2RY13 PA2G4 PACS1 PACSIN2 PAF1 PAFAH2 PAK1IP1 PALM2AKAP2 PAQR8 PARD6B PARG PARP2 PAX6 PAX8 PC PCBP2 PCDH10 PCDH18
PCDH7 PCDHGA1 PCDHGA10 PCDHGA11 PCDHGA12 PCDHGA2 PCDHGA3 PCDHGA4 PCDHGA5 PCDHGA6 PCDHGA7 PCDHGA8 PCDHGA9 PCDHGB1 PCDHGB2 PCDHGB3 PCDHGB4 PCDHGB5 PCDHGB6 PCDHGB7 PCDHGC3 PCDHGC4 PCDHGC5 PCGF2 PCIF1
PCNA PCNP PCSK1 PDAP1 PDC PDCD4 PDE4B PDGFRB PDLIM1 PDLIM4 PDPN PDZK1 PEA15 PEF1 PER1 PERP PFDN2 PFKFB2 PFKFB3 PFKP PFN2 PGAP2 PGD PGLS PGM5-AS1
PGM5P2 PGS1 PHACTR4 PHC2 PHF1 PHF12 PHLDA1 PHPT1 PI4K2A PI4KB PIGT PIGV PIK3R3 PIK3R4 PILRB PIM1 PIP4P1 PIP5K1A PIP5KL1 PIPOX PIWIL2 PJA2 PKD2L1 PKM PKP1
PLA1A PLA2G2D PLA2G2E PLA2G4C PLAAT3 PLAT PLAU PLCG1 PLEKHF1 PLEKHG4 PLEKHG5 PLEKHH2 PLEKHH3 PLEKHM2 PLIN2 PLIN3 PLK2 PLK3 PLOD2 PLPBP PLPP6 PLRG1 PLTP PLXDC1 PLXND1
PMAIP1 PMCH PMEPA1 PMFBP1 PMS2P1 PMS2P2 PMS2P5 PNPLA8 PNPO POC1A POLDIP3 POLE3 POLG POLG2 POLI POLR1F POLR2J2 POLR2J3 POLR3E POLR3GL POM121 POM121C POMT2 POMZP3 POP4
POPDC2 PPIG PPM1D PPP1R10 PPP1R11 PPP1R12B PPP1R15A PPP1R15B PPP1R2 PPP1R3G PPP2CA PPP2R1B PPP2R5B PPP6R3 PPRC1 PPTC7 PRCC PRCD PRDX1 PRDX5 PRDX6 PRICKLE1 PRICKLE2 PRKAB2 PRMT5
PRMT6 PRND PRNP PRNT PRPF38A PRPF4 PRPF40B PRR15 PRR3 PRR5L PRTFDC1 PRUNE1 PSG4 PSG9 PSIP1 PSMA1 PSMA3 PSMB2 PSMB3 PSMB4 PSMD2 PSMD3 PSMD8 PSME3 PSMG3-AS1
PTCD2 PTCH1 PTHLH PTK2B PTP4A1 PTP4A2 PTPA PTPN3 PTPRE PTRH2 PTS PTTG1 PUM3 PURB PWWP2A PXDN PXN PYGB QPCT QSOX1 QTRT2 RAB11A RAB11FIP1 RAB22A RAB30
RAB31 RAB32 RAB39B RAB5B RAB7A RAB9A RABL2A RABL2B RACK1 RAD23B RAD51D RALGDS RANBP6 RARA RARB RASA4 RASAL2 RASSF1 RASSF5 RBBP5 RBFOX2 RBKS RBM24 RBM38 RBP1
RCAN1 RCAN2 RCC2 RCN1 RDH5 REG4 RETREG1 REXO1L2P RFFL RFX2 RFX8 RGMB RGP1 RGS1 RGS12 RGS2 RGS3 RGS4 RHBDD2 RHCG RHOBTB1 RHOC RHOJ RHOQ RIBC1
RIMS1 RIN1 RIPK4 RIPOR3 RLF RMRP RNASE4 RNASE8 RND2 RNF113A RNF122 RNF139 RNF141 RNF182 RNF20 RNF217-AS1 RNF6 RNU11 RNU12 RNU4ATAC RNU6ATAC RO60 RPL12 RPL13AP20 RPL19
RPL19P12 RPL21 RPL21P28 RPL21P44 RPL22L1 RPL23A RPL23AP32 RPL23AP7 RPL23AP82 RPL24 RPL27 RPL3 RPL32 RPL35A RPL36AL RPL41 RPN2 RPPH1 RPS10 RPS13 RPS14 RPS15AP10 RPS16 RPS21 RPS29
RPS6KA2 RPS6KB2 RPSAP9 RRAGA RRAS RRM2B RRP8 RRS1 RS1 RSAD1 RSL24D1 RSRC2 RTL8B RTL9 RTN3 RTN4 RTP3 RUMY1 RUMY4 RUNX1 RXRA S100A10 S100A13 S100A16 S100A2
S100A4 S100A5 S100A6 S100PBP SACM1L SAMD10 SAP18 SART3 SAT1 SAV1 SBDS SBDSP1 SBNO2 SCAF4 SCAND1 SCAND3 SCARB1 SCARNA13 SCARNA17 SCARNA2 SCARNA27 SCLT1 SCNM1 SCNN1A SDC4
SDCBP2 SDR16C5 SDSL SEC14L1 SEC23B SEC61B SECISBP2 SELPLG SEMA3B SENP2 SEPSECS SERINC3 SERP1 SERPINB6 SERPINB8 SERPINB9P1 SERPINE1 SESN2 SETD7 SF3B5 SFRP4 SFTA1P SGCA SGMS2 SH2B3
SH2D5 SH3BGR SH3BP4 SH3BP5 SH3GLB1 SH3PXD2A SH3PXD2B SH3RF3 SHC1 SHC4 SHF SHMT2 SIAH1 SIAH2 SIPA1L3 SKA1 SKIC2 SKIC8 SLC10A6 SLC16A12 SLC16A4 SLC19A2 SLC1A3 SLC1A5 SLC25A18
SLC25A25 SLC25A44 SLC25A45 SLC25A51 SLC26A9 SLC27A1 SLC28A1 SLC2A1 SLC30A5 SLC31A1 SLC33A1 SLC34A2 SLC35A4 SLC35A5 SLC35E2A SLC35G2 SLC50A1 SLC67A1 SLC67A1-AS SLC6A6 SLC7A11 SLC7A5 SLC7A5P1 SLC7A5P2 SLC7A7
SLC9A1 SLC9A8 SLF2 SLN SMAD1 SMAD3 SMAGP SMARCAD1 SMARCAL1 SMC1A SMC3 SMPD1 SNAI1 SNAI2 SNAP25 SNAR-A10 SNAR-A11 SNAR-A12 SNAR-A13 SNAR-A14 SNAR-A3 SNAR-A4 SNAR-A5 SNAR-A6 SNAR-A7
SNAR-A8 SNAR-A9 SNAR-B1 SNAR-B2 SNAR-C1 SNAR-C2 SNAR-C4 SNAR-C5 SNAR-G1 SNHG4 SNHG6 SNHG8 SNIP1 SNORA15 SNORA21 SNORA24 SNORA37 SNORA4 SNORA60 SNORA63 SNORA65 SNORA71A SNORA71E SNORA84 SNORD10
SNORD114-17 SNORD114-18 SNORD114-23 SNORD114-24 SNORD114-30 SNORD93 SNORD95 SNRPC SNRPG SNX11 SNX18 SNX19 SNX21 SNX29P2 SNX5 SOCS2 SOD3 SORBS2 SORL1 SOX2 SOX21 SOX3 SOX9 SP1 SP2
SPACA5 SPAG4 SPAG8 SPANXD SPATA12 SPATA2 SPATA4 SPHK1 SPP1 SPRED2 SPRY1 SPRY2 SPRY4 SPSB1 SPTAN1 SPTBN4 SQSTM1 SRA1 SREBF2 SRFBP1 SRP14 SRP19 SRPX2 SRRD SRSF10
SRSF12 SSBP1 SSC5D SSH1 ST3GAL1 ST3GAL4 ST6GALNAC4 ST7L STAG3L1 STAG3L2 STAG3L3 STAMBP STARD13 STARD5 STAT2 STAT3 STAT5B STC2 STEAP3 STK40 STMP1 STON2 STRA6 STRIP1 STX12
STX1A SULF2 SUMF2 SUN1 SUPT7L SURF4 SUSD4 SUSD6 SYAP1 SYF2 SYN2 SYNGAP1 SYNJ2 SYNPO SYNPO2 SYT11 SYT12 SYT2 SYTL2 TACC2 TACC3 TADA3 TAF11 TAF12 TAF13
TAF15 TAF1D TAGLN2 TAP2 TARS1 TAS2R7 TBC1D17 TBC1D25 TBC1D8 TBCC TBCCD1 TBL1X TBPL1 TBXAS1 TCEA3 TCEAL7 TCEANC TDP2 TENT5A TEX9 TFE3 TFPI2 TGFB2 TGFBI TGFBR2
TGM2 TGM4 THAP7 THNSL1 THOC6 THRAP3 THSD1P1 TIA1 TIAM2 TIGD4 TIMCC TIMM22 TIMM44 TINAGL1 TINF2 TIPARP TIPRL TLCD1 TLN1 TLR1 TLR4 TLR6 TM2D1 TM2D2 TM4SF1
TM7SF2 TM9SF3 TMBIM6 TMC7 TMED5 TMEM100 TMEM120B TMEM140 TMEM14B TMEM154 TMEM167A TMEM171 TMEM184B TMEM205 TMEM217 TMEM223 TMEM39A TMEM40 TMEM41B TMEM45B TMEM71 TMEM80 TMPRSS11D TMSB4X TMSB4XP8
TMUB2 TMX4 TNC TNFAIP1 TNFAIP8 TNFRSF12A TNFRSF19 TNFRSF1A TNFRSF8 TNFRSF9 TNIP1 TNRC6B TNS4 TOGARAM1 TOM1L2 TOMM7 TP53BP1 TPCN1 TPD52L2 TPM2 TPM4 TRA2B TRAF1 TRAPPC3 TREX1
TRIB1 TRIB2 TRIB3 TRIM16L TRIM25 TRIM32 TRIM38 TRIM41 TRIM47 TRIM55 TRIM7 TRIP6 TRMT10A TRMT10B TRNP1 TRPV4 TRUB1 TRUB2 TSC22D3 TSEN15 TSFM TSG101 TSPAN14 TSPAN31 TSPYL4
TTC1 TTC7A TTC8 TTL TTPA TTPAL TTYH3 TUBA1A TUBA1C TUBA4B TUBB TUBB1 TUBB2B TUFT1 TWIST1 TXN2 TXNDC12 TXNRD1 TXNRD2 UACA UBA1 UBALD2 UBAP1 UBAP2L UBASH3A
UBASH3B UBB UBC UBE2B UBE2C UBE2H UBE2O UBE2Q2P1 UBQLN2 UCHL1 UCHL5 UCN2 UNK UPK3BL1 UPP1 UQCRQ URM1 USP1 USP11 USP36 USP51 USP53 USPL1 UTP3 UTS2B
VAT1 VAV2 VEZF1 VGLL4 VIM VLDLR VPS26C VPS37B VPS45 VPS52 VSX1 VTRNA1-1 VTRNA1-2 VWF WARS1 WASF2 WASHC5 WBP2 WBP4 WDR1 WDR25 WDR43 WDR88 WFDC21P WHR1
WIPF2 WIPI2 WNT2B WSB2 WT1 XAF1 XBP1 XPC XPO6 YARS1 YBX3 YIF1B YIPF1 YOD1 YPEL5 YTHDF1 YWHAG YWHAZ ZBED11 ZBED2 ZBED3 ZBED5 ZBTB10 ZBTB11 ZBTB18
ZBTB22 ZBTB5 ZC3H10 ZC3H12A ZC3H4 ZC3HC1 ZCCHC14 ZCCHC3 ZCCHC8 ZCCHC9 ZEB2 ZFP36L1 ZFP37 ZFP69B ZMAT1 ZMIZ1 ZNF155 ZNF182 ZNF184 ZNF217 ZNF22 ZNF250 ZNF321P ZNF335 ZNF337
ZNF367 ZNF407 ZNF410 ZNF460 ZNF540 ZNF566 ZNF571 ZNF575 ZNF608 ZNF613 ZNF655 ZNF669 ZNF678 ZNF688 ZNF691 ZNF706 ZNF750 ZNF774 ZNF775 ZNF808 ZNF815P ZNF839 ZNHIT2 ZP3 ZSCAN26
